Organism: Drosophila melanogaster
Source: Gene Ontology annotations
Aspect: biological process
Evidence codes: IMP mutant phenotype; TAS traceable author statement

Genes annotated directly (14):
- dco (discs overgrown): involved in, IMP; IMP PMID:2373260
- fj (four-jointed): involved in, IMP PMID:7555705
- ft (fat): involved in, IMP PMID:10842062; IMP PMID:16687445; IMP PMID:8224829
- hh (hedgehog): involved in, TAS PMID:14691557
- hyd (hyperplastic discs): involved in, IMP PMID:7958417
- InR (Insulin-like receptor): involved in, IMP PMID:8603594
- myo (myoglianin): involved in, IMP PMID:32633716
- pasha (partner of drosha): involved in, IMP PMID:19047376
- Sfmbt (Scm-related gene containing four mbt domains): involved in, IMP PMID:16618800
- Smox (Smad on X): involved in, IMP PMID:32633716
- Su(var)2-10 (Suppressor of variegation 2-10): involved in, TAS PMID:11746233
- Sxl (Sex lethal): involved in, IMP PMID:16207758
- Vha68-2 (Vacuolar H[+] ATPase 68 kDa subunit 2): involved in, IMP PMID:20460366
- wts (warts): involved in, IMP PMID:7698644

GO term: imaginal disc growth
The increase in mass of imaginal discs by cell proliferation prior to metamorphosis. Imaginal discs are epithelial infoldings in the larvae of holometabolous insects that develop into adult structures (legs, antennae, wings, etc.) during metamorphosis from larval to adult form.
Identifier: GO:0007446
Parent terms: is a developmental growth; part of imaginal disc development
